Organism: Homo sapiens
Source: Harmonizome dataset Roadmap Epigenomics Histone Modification Site Profiles
Set type: histone modification site profile
Association: gene-histone modification site profile associations by modification of histone near gene in cell or tissue
Measurement: histone DNA-binding by ChIP-seq

Genes (94):
ADGRE1, AKT3, ANGPTL8, ANP32CP, ARHGAP39, BAAT, CCER1, CEACAM18, CFAP20, DCAF4L2, DDX11L10, DEMA1, FOXO3B, FRMD8P1, GJB7, GPR50, H2AC2P, HDGFL1, HSP90AB3P, IZUMO1, KCNQ1OT1, KIF2B, LINC01148, LOC100287704, LOC100287834,
LOC100499194, LOC100507205, LOC146481, LOC284344, LOC339685, LOC339803, LRG1, LRIF1, MINDY3, MIR3121, MIR3689B, MIR3689D1, MIR3689D2, MIR411, MIR4283-1, MIR4283-2, MIR433, MIR4685, MIR525, MIR622, MIR663B, MOV10L1, NAPSB, NBPF1, NLRP4,
NLRP8, NLRP9, OR10H3, OR10H4, OR11G2, OR14I1, OR2F2, OR2G6, OR4C6, OR4K14, OR4M1, OR4X2, OR5AP2, OR5L2, PCDHB11, PCDHGC5, PDIA3P1, PGK2, POTED, POTEG, PRR23B, PRSS38, PWRN2, RBM44, RIMBP2,
RNF113B, SNORA70G, SNORD115-40, SNORD116-7, SNX16, SPACA1, SUMO1P3, TARM1, TM4SF19, TM4SF19-DYNLT2B, TRIM60, TSPY1, TTTY13, TTTY20, VENTXP7, ZNF117, ZNF404, ZNF679, ZPBP2

Gene set: H3K9me3_Brain Germinal Matrix
